GO term: regulation of neurotransmitter receptor activity
Species: Mus musculus
Database: Gene Ontology annotations
Description: Any process that modulates the frequency, rate or extent of neurotransmitter receptor activity. Modulation may be via an effect on ligand affinity, or effector function such as ion selectivity or pore opening/closing in ionotropic receptors.
Identifier: GO:0099601
Parent terms: is a regulation of signaling receptor activity
Child terms with annotated genes: regulation of NMDA receptor activity (18); regulation of AMPA receptor activity (35)
Aspect: biological process
Evidence codes: IDA direct assay; ISO sequence orthology; ISS sequence or structural similarity

Genes annotated directly (5):
- Lynx1 (Ly6/neurotoxin 1): involved in, ISS
- Pate1 (prostate and testis expressed 1): involved in, IDA PMID:18387948
- Pate4 (prostate and testis expressed 4): involved in, ISO
- Psca (prostate stem cell antigen): involved in, ISO
- Slurp2 (secreted Ly6/Plaur domain containing 2): involved in, ISS; ISO

Further genes annotated to more specific terms (50):
- Adam22 (a disintegrin and metallopeptidase domain 22)
- Adrm1 (adhesion regulating molecule 1 26S proteasome ubiquitin receptor)
- Arc (activity regulated cytoskeletal-associated protein)
- Cacng2 (calcium channel, voltage-dependent, gamma subunit 2)
- Cacng3 (calcium channel, voltage-dependent, gamma subunit 3)
- Cacng4 (calcium channel, voltage-dependent, gamma subunit 4)
- Cacng5 (calcium channel, voltage-dependent, gamma subunit 5)
- Cacng7 (calcium channel, voltage-dependent, gamma subunit 7)
- Cacng8 (calcium channel, voltage-dependent, gamma subunit 8)
- Cfl1 (cofilin 1, non-muscle)
- Cnih2 (cornichon family AMPA receptor auxiliary protein 2)
- Cnih3 (cornichon family AMPA receptor auxiliary protein 3)
- Crh (corticotropin releasing hormone)
- Crhbp (corticotropin releasing hormone binding protein)
- Dapk1 (death associated protein kinase 1)
- Dlg4 (discs large MAGUK scaffold protein 4)
- Grin2a (glutamate receptor, ionotropic, NMDA2A (epsilon 1))
- Grip1 (glutamate receptor interacting protein 1)
- Gsg1l (GSG1-like)
- Lgi1 (leucine-rich repeat LGI family, member 1)
- Mink1 (misshapen-like kinase 1 (zebrafish))
- Nlgn1 (neuroligin 1)
- Nlgn3 (neuroligin 3)
- Oprm1 (opioid receptor, mu 1)
- Park7 (Parkinson disease (autosomal recessive, early onset) 7)
- Pink1 (PTEN induced putative kinase 1)
- Ppargc1a (peroxisome proliferative activated receptor, gamma, coactivator 1 alpha)
- Prrt1 (proline-rich transmembrane protein 1)
- Psmc1 (protease (prosome, macropain) 26S subunit, ATPase 1)
- Psmc2 (proteasome (prosome, macropain) 26S subunit, ATPase 2)
- Psmc3 (proteasome (prosome, macropain) 26S subunit, ATPase 3)
- Psmc4 (proteasome (prosome, macropain) 26S subunit, ATPase, 4)
- Psmc5 (protease (prosome, macropain) 26S subunit, ATPase 5)
- Psmc6 (proteasome (prosome, macropain) 26S subunit, ATPase, 6)
- Psmd1 (proteasome (prosome, macropain) 26S subunit, non-ATPase, 1)
- Psmd11 (proteasome (prosome, macropain) 26S subunit, non-ATPase, 11)
- Psmd12 (proteasome (prosome, macropain) 26S subunit, non-ATPase, 12)
- Psmd13 (proteasome (prosome, macropain) 26S subunit, non-ATPase, 13)
- Psmd14 (proteasome (prosome, macropain) 26S subunit, non-ATPase, 14)
- Psmd2 (proteasome (prosome, macropain) 26S subunit, non-ATPase, 2)
- Psmd3 (proteasome (prosome, macropain) 26S subunit, non-ATPase, 3)
- Psmd7 (proteasome (prosome, macropain) 26S subunit, non-ATPase, 7)
- Psmd8 (proteasome (prosome, macropain) 26S subunit, non-ATPase, 8)
- Rasgrf1 (RAS protein-specific guanine nucleotide-releasing factor 1)
- Rasgrf2 (RAS protein-specific guanine nucleotide-releasing factor 2)
- Reln (reelin)
- Rgs9 (regulator of G-protein signaling 9)
- Rph3a (rabphilin 3A)
- Shisa9 (shisa family member 9)
- Uchl5 (ubiquitin carboxyl-terminal esterase L5)
